Kinase: CSNK1G2 (casein kinase 1 gamma 2)
Species: Homo sapiens
Database: KEA3, HIPPIE library
Content: binding partners from HIPPIE

Interacting proteins (36):
PPP1R14A CDC34 NCK1 YWHAH ATL2 SDC1 G3BP1 MTA1 RUNDC3B DBNDD2 DCAF16 GINS3 NISCH HOXB5 CERT1 KRTAP10-7 GINS4 APP SMAD3 CSNK1G1 GLI2 PER1 GINS2 APPBP2 RNF123
CSNK1G3 LRRIQ1 GINS1 LRRK2 SORT1 RAP1GAP MAPK14 TMEM185A TP53 YWHAG ERAP1
